Organism: Homo sapiens
Source: miEAA, GO Annotations indirect mature

microRNAs (26):
- hsa-miR-103a-3p
- hsa-miR-107
- hsa-miR-10b-5p
- hsa-miR-124-3p
- hsa-miR-128-3p
- hsa-miR-130a-3p
- hsa-miR-135a-5p
- hsa-miR-135b-5p
- hsa-miR-137-3p
- hsa-miR-145-5p
- hsa-miR-152-3p
- hsa-miR-15a-5p
- hsa-miR-206
- hsa-miR-25-3p
- hsa-miR-29a-3p
- hsa-miR-29c-3p
- hsa-miR-30b-5p
- hsa-miR-32-5p
- hsa-miR-335-5p
- hsa-miR-34a-5p
- hsa-miR-367-3p
- hsa-miR-375-3p
- hsa-miR-624-3p
- hsa-miR-663a
- hsa-miR-7-5p
- hsa-miR-92a-3p

microRNA set: post-embryonic hemopoiesis (GO:0035166)
